Organism: Macaca mulatta
Source: Gene Ontology annotations
Aspect: biological process
Evidence codes: IEA electronic annotation

Genes annotated directly (1):
- SPAAR (small regulatory polypeptide of amino acid response): involved in, IEA

Further genes annotated to more specific terms (8):
- MYOZ1 (myozenin 1)
- SOX15 (SRY-box transcription factor 15)
- ABHD17A (abhydrolase domain containing 17A, depalmitoylase)
- PPARD (peroxisome proliferator activated receptor delta)
- IGF1 (insulin like growth factor 1)
- CAPN3 (calpain 3)
- CD36 (CD36 molecule)
- MAPK1 (mitogen-activated protein kinase 1)

GO term: regulation of skeletal muscle tissue regeneration
Any process that modulates the frequency, rate or extent of skeletal muscle.
Identifier: GO:0043416
Parent terms: is a regulation of response to external stimulus; is a regulation of developmental growth; is a regulation of multicellular organismal development
Regulates: regulates skeletal muscle tissue regeneration
Child terms with annotated genes: regulation of satellite cell activation involved in skeletal muscle regeneration (2); positive regulation of skeletal muscle tissue regeneration (6); negative regulation of skeletal muscle tissue regeneration (2)
